Set: H3K36me3 Brain Mid Frontal Lobe
Species: Homo sapiens
Database: Enrichr library Epigenomics Roadmap HM ChIP-seq
Set type: genes marked by a histone modification in a cell type, from ChIP-seq
Resource: http://www.roadmapepigenomics.org/

Genes (174):
ABHD16B, AGER, ANGPT2, ANKZF1, APBA2, ARPC3, ASPRV1, ATG9A, ATM, B4GALT2, BAG1, CARD9, CATSPER3, CBY3, CCDC17, CCNL2, CD300LF, CDC26, CDCA3, CDRT4, CEND1, CENPT, CHMP5, CNPY2, CXCR6,
DHX38, DNAJB7, DNASE1L2, DNM2, DQX1, EIF4A1, EPB41L1, EXOSC4, FGD5, FLRT1, FNDC4, GAL3ST1, GCKR, GHRL, GJC2, GNB3, GNG3, GPR146, HPN, IGFLR1, IL10RB, IMPDH2, KBTBD4, KCNK7, KIAA1671,
KTI12, LAT, LRFN1, LRRC37A, LRRC37A2, LRRC37A3, LRRC37B, MGAT5, MIR101-2, MIR103A2, MIR106B, MIR107, MIR124-1, MIR127, MIR135A1, MIR138-1, MIR140, MIR186, MIR195, MIR22, MIR23A, MIR24-1, MIR25, MIR26B, MIR27A,
MIR302A, MIR302B, MIR302C, MIR302D, MIR3064, MIR3074, MIR30C1, MIR367, MIR374B, MIR374C, MIR421, MIR431, MIR432, MIR433, MIR497, MIR543, MIR671, MIR7-1, MIR7-2, MIR711, MIR744, MIR874, MIR877, MIR93, MIRLET7A1,
MIRLET7D, MIRLET7F1, MRPS16, MVP, MYO1G, NDUFS3, NOLC1, NPB, NRON, NUTF2, OR10AD1, P2RY14, PCDHGA11, PCDHGA6, PCDHGB4, PCDHGC5, PCGF1, PDZD2, PGLYRP1, PHLPP2, PHPT1, PIK3C2B, PLP1, POLG2, POLN,
POLR2C, POU5F2, PRPF4, PRRT2, PSMC3IP, PTPRA, PTPRB, R3HDM2, RNF151, RNF181, RNF40, RPGRIP1L, SCRIB, SDHD, SEBOX, SF3B4, SIPA1L2, SIRT7, SLC28A2, SLC45A2, SNHG9, SNORA62, SNORD32A, SNORD33, SNORD34,
STARD3, STOML2, SURF1, SURF2, SZT2, TIMM8B, TMBIM1, TSSK4, UBL5, USF1, USP21, USP5, UTP14A, UTP14C, YY2, ZBED6, ZGLP1, ZMAT2, ZNF146, ZNF213, ZNF446, ZNF513, ZNF654, ZNHIT2
